Organism: Rattus norvegicus
Source: Rat Genome Database disease ontology annotations (part 2 of 4)
Further genes annotated only to more specific terms: 3680
Evidence codes: ISO sequence orthology

Genes annotated directly, continued:
- Dync2i1: ISO from ClinVar PMID:28492532
- Dync2i2: ISO from ClinVar PMID:25741868
- Dync2li1: ISO from ClinVar PMID:28492532
- Dyrk1a (dual specificity tyrosine phosphorylation regulated kinase 1A): ISO from ClinVar PMID:21294719; ISO from ClinVar PMID:23099646
- Dyrk1b (dual specificity tyrosine phosphorylation regulated kinase 1B): ISO from ClinVar PMID:25741868
- Dysf (dysferlin): ISO from ClinVar PMID:14678801
- Dzip1l: ISO from ClinVar PMID:25741868
- Ears2 (glutamyl-tRNA synthetase 2, mitochondrial): ISO from ClinVar PMID:28492532
- Ebf3: ISO from ClinVar PMID:19627984
- Ebp: ISO from ClinVar PMID:17576681
- Ecel1: ISO from ClinVar PMID:25741868
- Echs1 (enoyl-CoA hydratase, short chain 1): ISO from ClinVar PMID:25393721
- Eda (ectodysplasin-A): ISO from ClinVar PMID:16583127
- Edem3: ISO from ClinVar PMID:28492532
- Edn1: ISO from ClinVar PMID:25741868
- Edn3: ISO from ClinVar PMID:25356970
- Ednra: ISO from ClinVar PMID:28492532
- Ednrb: ISO from ClinVar PMID:28492532
- Eef1a2: ISO from ClinVar PMID:25741868
- Efemp1: ISO from ClinVar PMID:28492532
- Efl1: ISO from ClinVar PMID:17576681
- Efnb1: ISO from ClinVar PMID:11780069
- Eftud2: ISO from ClinVar PMID:17576681
- Egr2: ISO from ClinVar PMID:10762521
- Ehmt1: ISO from ClinVar PMID:15805155
- Eif2ak2: ISO from ClinVar PMID:28492532
- Eif2ak3: ISO from ClinVar PMID:25741868
- Eif2ak4: ISO from ClinVar PMID:25741868
- Eif2b1: ISO from ClinVar PMID:25741868
- Eif2b2: ISO from ClinVar PMID:28492532
- Eif2b3: ISO from ClinVar PMID:28492532
- Eif2b4: ISO from ClinVar PMID:15054402
- Eif2b5: ISO from ClinVar PMID:12707859
- Eif4a2: ISO from ClinVar PMID:25741868
- Elac2: ISO from ClinVar PMID:17576681
- Elane: ISO from ClinVar PMID:25741868
- Elmo2 (engulfment and cell motility 2): ISO from ClinVar PMID:25741868
- Eln: ISO from ClinVar PMID:10190538
- Elovl4: ISO from ClinVar PMID:28492532
- Elovl5: ISO from ClinVar PMID:28492532
- Emc1: ISO from ClinVar PMID:25741868
- Emc10: ISO from ClinVar PMID:35684946
- Emilin1: ISO from ClinVar PMID:25741868
- Eml1: ISO from ClinVar PMID:28492532
- Enam: ISO from ClinVar PMID:14684688
- Eno3: ISO from ClinVar PMID:28492532
- Enpp1: ISO from ClinVar PMID:20016754
- Eogt: ISO from ClinVar PMID:28492532
- Ep300: ISO from ClinVar PMID:17576681
- Epas1: ISO from ClinVar PMID:18184961
- Epb41: ISO from ClinVar PMID:25741868
- Epb42: ISO from ClinVar PMID:25741868
- Epg5: ISO from ClinVar PMID:23222957
- Epha2: ISO from ClinVar PMID:12167657; ISO from ClinVar PMID:19306328
- Epm2a: ISO from ClinVar PMID:22618127
- Epor: ISO from ClinVar PMID:25741868
- Eprs1: ISO from ClinVar PMID:28492532
- Eps8: ISO from ClinVar PMID:24033266
- Erbb4: ISO from ClinVar PMID:25954003
- Ercc2: ISO from ClinVar PMID:11156600
- Ercc3: ISO from ClinVar PMID:16550608
- Ercc4: ISO from ClinVar PMID:25741868
- Ercc6: ISO from ClinVar PMID:18414213
- Ercc6l2: ISO from ClinVar PMID:25741868
- Ercc8: ISO from ClinVar PMID:25741868
- Erf: ISO from ClinVar PMID:23354439
- Erlin2: ISO from ClinVar PMID:28492532
- Esco2: ISO from ClinVar PMID:15821733
- Espn: ISO from ClinVar PMID:24033266
- Etfa: ISO from ClinVar PMID:28492532
- Etfb: ISO from ClinVar PMID:24215330
- Etfdh: ISO from ClinVar PMID:12359134; ISO from ClinVar PMID:17576681
- Ethe1: ISO from ClinVar PMID:25741868
- Etv6: ISO from ClinVar PMID:15806161
- Evc: ISO from ClinVar PMID:25741868
- Evc2: ISO from ClinVar PMID:12468274
- Exosc3: ISO from ClinVar PMID:28492532
- Exosc9: ISO from ClinVar PMID:25741868
- Exph5: ISO from ClinVar PMID:25741868
- Ext1: ISO from ClinVar PMID:10639137
- Ext2: ISO from ClinVar PMID:10679937
- Extl3: ISO from ClinVar PMID:25741868
- Eya1: ISO from ClinVar PMID:10464653
- Ezh2: ISO from ClinVar PMID:25741868
- F12: ISO from ClinVar PMID:25741868
- F13a1 (coagulation factor XIII A1 chain): ISO from ClinVar PMID:25741868
- F2: ISO from ClinVar PMID:25741868
- F5: ISO from ClinVar PMID:25741868
- F7: ISO from ClinVar PMID:25741868
- F8: ISO from ClinVar PMID:19302446
- Fa2h: ISO from ClinVar PMID:17576681
- Fadd: ISO from ClinVar PMID:28492532
- Fah: ISO from ClinVar PMID:11278491
- Fam111a: ISO from ClinVar PMID:28492532
- Fam161a: ISO from ClinVar PMID:25741868
- Fam20a: ISO from ClinVar PMID:25741868
- Fam20c: ISO from ClinVar PMID:25741868
- Fan1: ISO from ClinVar PMID:25741868
- Fanca: ISO from ClinVar PMID:14695169; ISO from ClinVar PMID:25741868
- Fancb: ISO from ClinVar PMID:25741868
- Fancd2: ISO from ClinVar PMID:25741868
- Fance: ISO from ClinVar PMID:25741868
- Fancf: ISO from ClinVar PMID:25741868
- Fancg: ISO from ClinVar PMID:25741868
- Fanci: ISO from ClinVar PMID:25741868
- Fancl (FA complementation group L): ISO from ClinVar PMID:25741868
- Fancm: ISO from ClinVar PMID:25741868
- Far1: ISO from ClinVar PMID:28492532
- Fars2: ISO from ClinVar PMID:22833457
- Farsb: ISO from ClinVar PMID:28492532
- Fas: ISO from ClinVar PMID:21490157
- Fastkd2 (FAST kinase domains 2): ISO from ClinVar PMID:17576681
- Fat1: ISO from ClinVar PMID:25741868
- Fat4: ISO from ClinVar PMID:25741868
- Fbln5: ISO from ClinVar PMID:24033266
- Fbn2: ISO from ClinVar PMID:17576681
- Fbp1: ISO from ClinVar PMID:25741868
- Fbxl4: ISO from ClinVar PMID:23993193
- Fbxo11: ISO from ClinVar PMID:28492532
- Fbxo7: ISO from ClinVar PMID:25741868
- Fbxw7: ISO from ClinVar PMID:25741868
- Fdxr: ISO from ClinVar PMID:24033266
- Fech: ISO from ClinVar PMID:28492532
- Fermt1: ISO from ClinVar PMID:28492532
- Fermt3: ISO from ClinVar PMID:25741868
- Fga: ISO from ClinVar PMID:25741868
- Fgb (fibrinogen beta chain): ISO from ClinVar PMID:28492532
- Fgd1: ISO from ClinVar PMID:11093277
- Fgd4: ISO from ClinVar PMID:17576681; ISO from ClinVar PMID:25741868
- Fgf10: ISO from ClinVar PMID:17213838
- Fgf12: ISO from ClinVar PMID:28492532
- Fgf14: ISO from ClinVar PMID:28492532
- Fgf23: ISO from ClinVar PMID:25741868
- Fgf3: ISO from ClinVar PMID:28492532
- Fgf8 (fibroblast growth factor 8): ISO from ClinVar PMID:28492532
- Fgf9 (fibroblast growth factor 9): ISO from ClinVar PMID:28492532
- Fgfr1: ISO from ClinVar PMID:16882753
- Fgfr2: ISO from ClinVar PMID:10067911; ISO from ClinVar PMID:11121055
- Fgfr3: ISO from ClinVar PMID:10053006; ISO from ClinVar PMID:11426459
- Fgg: ISO from ClinVar PMID:10613648
- Fhod3: ISO from ClinVar PMID:25741868
- Fibp: ISO from ClinVar PMID:25741868
- Fig4: ISO from ClinVar PMID:16199547
- Figla: ISO from ClinVar PMID:25741868
- Fkbp10: ISO from ClinVar PMID:25741868
- Flad1: ISO from ClinVar PMID:25741868
- Fli1: ISO from ClinVar PMID:25741868
- Flna: ISO from ClinVar PMID:26404489
- Flnb: ISO from ClinVar PMID:14991055
- Flt4: ISO from ClinVar PMID:10835628
- Flvcr1: ISO from ClinVar PMID:21070897
- Fmo3: ISO from ClinVar PMID:25741868
- Fmr1: ISO from ClinVar PMID:10448821
- Fn1: ISO from ClinVar PMID:12736686; ISO from ClinVar PMID:25741868
- Fnip1: ISO from ClinVar PMID:28492532
- Focad: ISO from ClinVar PMID:28492532
- Foxa2: ISO from ClinVar PMID:28492532
- Foxc1: ISO from ClinVar PMID:25741868
- Foxc2: ISO from ClinVar PMID:28492532
- Foxe1: ISO from ClinVar PMID:25741868
- Foxf1: ISO from ClinVar PMID:25741868
- Foxg1: ISO from ClinVar PMID:10369754
- Foxh1: ISO from ClinVar PMID:28492532
- Foxi3: ISO from ClinVar PMID:28492532
- Foxl2: ISO from ClinVar PMID:11175783; ISO from ClinVar PMID:12149404
- Foxn1: ISO from ClinVar PMID:28492532
- Foxp1 (forkhead box P1): ISO from ClinVar PMID:16199547
- Foxp2: ISO from ClinVar PMID:15877281; ISO from ClinVar PMID:25741868
- Foxp3: ISO from ClinVar PMID:25741868
- Foxred1: ISO from ClinVar PMID:20818383
- Fras1: ISO from ClinVar PMID:25741868
- Frem1: ISO from ClinVar PMID:11332973; ISO from ClinVar PMID:21507892
- Frem2: ISO from ClinVar PMID:25741868
- Frmd7: ISO from ClinVar PMID:25916882
- Frmpd4: ISO from ClinVar PMID:19118189
- Frrs1l: ISO from ClinVar PMID:23056405
- Fshr: ISO from ClinVar PMID:25741868
- Ftcd: ISO from ClinVar PMID:12815595
- Ftl1: ISO from ClinVar PMID:28492532
- Fto: ISO from ClinVar PMID:25741868
- Ftsj1: ISO from ClinVar PMID:25741868
- Fuca1: ISO from ClinVar PMID:28492532
- Fus: ISO from ClinVar PMID:19741215
- Fut8: ISO from ClinVar PMID:25741868
- Fxn: ISO from ClinVar PMID:15936968
- Fyco1: ISO from ClinVar PMID:25741868
- Fzd4: ISO from ClinVar PMID:28492532
- Fzd5: ISO from ClinVar PMID:28492532
- G6pc3: ISO from ClinVar PMID:28492532
- Gabbr2: ISO from ClinVar PMID:25741868
- Gabra1: ISO from ClinVar PMID:21703448
- Gabra2: ISO from ClinVar PMID:28492532
- Gabra3: ISO from ClinVar PMID:27572814
- Gabra5: ISO from ClinVar PMID:28518168
- Gabrb2 (gamma-aminobutyric acid type A receptor subunit beta 2): ISO from ClinVar PMID:28492532
- Gabrb3: ISO from ClinVar PMID:17576681
- Gabrd: ISO from ClinVar PMID:28492532
- Gabrg2: ISO from ClinVar PMID:11326274
- Gad1: ISO from ClinVar PMID:25741868
- Galc (galactosylceramidase): ISO from ClinVar PMID:25741868
- Galk1: ISO from ClinVar PMID:25741868
- Galns: ISO from ClinVar PMID:15235041
- Galnt2: ISO from ClinVar PMID:28492532
- Galnt3: ISO from ClinVar PMID:25741868
- Galt: ISO from ClinVar PMID:10070616
- Gamt: ISO from ClinVar PMID:15108290
- Gan: ISO from ClinVar PMID:11062483
- Ganab: ISO from ClinVar PMID:25741868
- Gata1: ISO from ClinVar PMID:25741868
- Gata2: ISO from ClinVar PMID:16199547
- Gata3: ISO from ClinVar PMID:25741868
- Gata4: ISO from ClinVar PMID:18055909
- Gata6: ISO from ClinVar PMID:25741868
- Gatad2b: ISO from ClinVar PMID:23033978
- Gatm: ISO from ClinVar PMID:17576681
- Gba2: ISO from ClinVar PMID:25741868
- Gbe1: ISO from ClinVar PMID:14755501
- Gcdh: ISO from ClinVar PMID:25741868
- Gch1: ISO from ClinVar PMID:12391354
- Gck: ISO from ClinVar PMID:19790256
- Gclc: ISO from ClinVar PMID:25741868
- Gcm2 (glial cells missing transcription factor 2): ISO from ClinVar PMID:19940031
- Gcnt2: ISO from ClinVar PMID:25741868
- Gdap1: ISO from ClinVar PMID:12499475
- Gdf5: ISO from ClinVar PMID:12357473
- Gdf6: ISO from ClinVar PMID:28492532
- Gdi1: ISO from ClinVar PMID:25741868
- Gemin5: ISO from ClinVar PMID:25741868
- Gfap: ISO from ClinVar PMID:17576681
- Gfer: ISO from ClinVar PMID:19409522
- Gfi1b: ISO from ClinVar PMID:25741868
- Gfm1 (G elongation factor, mitochondrial 1): ISO from ClinVar PMID:17576681
- Gfm2: ISO from ClinVar PMID:22700954
- Gfpt1: ISO from ClinVar PMID:25741868
- Ggcx: ISO from ClinVar PMID:28492532
- Gh1: ISO from ClinVar PMID:28492532
- Ghr: ISO from ClinVar PMID:25741868
- Ghrhr: ISO from ClinVar PMID:25741868
- Ghsr: ISO from ClinVar PMID:14715843
- Gipc3 (GIPC PDZ domain containing family, member 3): ISO from ClinVar PMID:24033266
- Gja1: ISO from ClinVar PMID:17509830
- Gja3: ISO from ClinVar PMID:25741868
- Gja5: ISO from ClinVar PMID:28492532
- Gja8: ISO from ClinVar PMID:16604058
- Gjb1: ISO from ClinVar PMID:10093067
- Gjb2: ISO from ClinVar PMID:10049954
- Gjb3: ISO from ClinVar PMID:24033266
- Gjb4: ISO from ClinVar PMID:25741868
- Gjb6: ISO from ClinVar PMID:10471490
- Gjc2: ISO from ClinVar PMID:22351697
- Gk: ISO from ClinVar PMID:25741868
- Glb1: ISO from ClinVar PMID:10737981
- Gldc: ISO from ClinVar PMID:16450403
- Gldn: ISO from ClinVar PMID:25741868
- Gli2: ISO from ClinVar PMID:14581620
- Gli3: ISO from ClinVar PMID:15739154; ISO from ClinVar PMID:18000979
- Glis3: ISO from ClinVar PMID:25741868
- Glmn: ISO from ClinVar PMID:11845407
- Glra1: ISO from ClinVar PMID:28492532
- Glrb: ISO from ClinVar PMID:23184146
- Gls: ISO from ClinVar PMID:33057194
- Glud1: ISO from ClinVar PMID:25741868
- Glul: ISO from ClinVar PMID:28492532
- Gm2a: ISO from ClinVar PMID:28492532
- Gmnn (geminin, DNA replication inhibitor): ISO from ClinVar PMID:28492532
- Gmppb: ISO from ClinVar PMID:17576681
- Gna11 (G protein subunit alpha 11): ISO from ClinVar PMID:28492532
- Gnai3: ISO from ClinVar PMID:28492532
- Gnal (G protein subunit alpha L): ISO from ClinVar PMID:28492532
- Gnao1: ISO from ClinVar PMID:15313569
- Gnas: ISO from ClinVar PMID:10980525
- Gnat1: ISO from ClinVar PMID:28492532
- Gnat2: ISO from ClinVar PMID:25741868
- Gnb1: ISO from ClinVar PMID:19344873
- Gnb4: ISO from ClinVar PMID:25741868
- Gnb5: ISO from ClinVar PMID:25741868
- Gne: ISO from ClinVar PMID:28492532
- Gnpat: ISO from ClinVar PMID:25741868
- Gnptab: ISO from ClinVar PMID:25741868
- Gnptg: ISO from ClinVar PMID:25741868
- Gns: ISO from ClinVar PMID:28492532
- Gorab: ISO from ClinVar PMID:18997784
- Gp1ba: ISO from ClinVar PMID:15319289
- Gp6: ISO from ClinVar PMID:28492532
- Gp9: ISO from ClinVar PMID:28492532
- Gpaa1: ISO from ClinVar PMID:28492532
- Gpc3 (glypican 3): ISO from ClinVar PMID:18203194
- Gpc4: ISO from ClinVar PMID:25741868
- Gpc6: ISO from ClinVar PMID:28492532
- Gpd1: ISO from ClinVar PMID:25954003
- Gphn: ISO from ClinVar PMID:12684523; ISO from ClinVar PMID:25741868
- Gpi: ISO from ClinVar PMID:25741868
- Gpr143: ISO from ClinVar PMID:11115845
- Gpr179 (G protein-coupled receptor 179): ISO from ClinVar PMID:25741868
- Gpsm2: ISO from ClinVar PMID:24033266
- Gpt2 (glutamic--pyruvic transaminase 2): ISO from ClinVar PMID:25741868
- Gpx4 (glutathione peroxidase 4): ISO from ClinVar PMID:28492532
- Grcc10: ISO from ClinVar PMID:25741868
- Grhl2: ISO from ClinVar PMID:24033266
- Grhl3: ISO from ClinVar PMID:24360809
- Gria1: ISO from ClinVar PMID:28492532
- Gria2 (glutamate ionotropic receptor AMPA type subunit 2): ISO from ClinVar PMID:27352031
- Gria3: ISO from ClinVar PMID:20716669
- Gria4 (glutamate ionotropic receptor AMPA type subunit 4): ISO from ClinVar PMID:25741868
- Grid2: ISO from ClinVar PMID:10725919
- Grik2: ISO from ClinVar PMID:25741868
- Grin1: ISO from ClinVar PMID:17576681
- Grin2a: ISO from ClinVar PMID:20890276
- Grin2b (glutamate ionotropic receptor NMDA type subunit 2B): ISO from ClinVar PMID:12738960
- Grin2d: ISO from ClinVar PMID:11854433
- Grip1: ISO from ClinVar PMID:25741868
- Grm1: ISO from ClinVar PMID:28492532
- Grm6: ISO from ClinVar PMID:28492532
- Grm7: ISO from ClinVar PMID:25741868
- Grn: ISO from ClinVar PMID:12459547
- Grxcr1: ISO from ClinVar PMID:24033266
- Gsdme: ISO from ClinVar PMID:23804846
- Gsn: ISO from ClinVar PMID:11754099; ISO from ClinVar PMID:25741868
- Gss: ISO from ClinVar PMID:25741868
- Gtpbp2: ISO from ClinVar PMID:28492532
- Gtpbp3: ISO from ClinVar PMID:16199547
- Gucy2c: ISO from ClinVar PMID:25741868
- Gucy2e: ISO from ClinVar PMID:10951519
- Gusb (glucuronidase, beta): ISO from ClinVar PMID:25741868
- Gyg1: ISO from ClinVar PMID:28492532
- Gys1: ISO from ClinVar PMID:25741868
- Gys2: ISO from ClinVar PMID:25741868
- Gzf1: ISO from ClinVar PMID:28492532
- H1f4: ISO from ClinVar PMID:23945933
- H3f3a: ISO from ClinVar PMID:25741868
- H3f3b (H3.3 histone B): ISO from ClinVar PMID:25741868
- H6pd: ISO from ClinVar PMID:25741868
- Hacd1: ISO from ClinVar PMID:28492532
- Hace1: ISO from ClinVar PMID:25741868
- Hadha: ISO from ClinVar PMID:28492532
- Hadhb: ISO from ClinVar PMID:17576681
- Hars1: ISO from ClinVar PMID:28492532
- Hars2 (histidyl-tRNA synthetase 2, mitochondrial): ISO from ClinVar PMID:24033266
- Hax1: ISO from ClinVar PMID:17187068
- Hbb-b1: ISO from ClinVar PMID:11830454
- Hccs: ISO from ClinVar PMID:25741868
- Hcfc1: ISO from ClinVar PMID:25740848
- Hcn1: ISO from ClinVar PMID:20437590
- Hdac2: ISO from ClinVar PMID:11302704
- Hdac4: ISO from ClinVar PMID:25741868
- Hdac8: ISO from ClinVar PMID:15146185
- Hecw2: ISO from ClinVar PMID:23545411
- Hells: ISO from ClinVar PMID:28492532
- Hepacam: ISO from ClinVar PMID:21419380
- Herc1: ISO from ClinVar PMID:25741868
- Herc2: ISO from ClinVar PMID:25741868
- Hesx1: ISO from ClinVar PMID:11136712
- Hexa: ISO from ClinVar PMID:10083731
- Hexb: ISO from ClinVar PMID:19595619
- Hfe: ISO from ClinVar PMID:28492532
- Hgd: ISO from ClinVar PMID:25741868
- Hgsnat (heparan-alpha-glucosaminide N-acetyltransferase): ISO from ClinVar PMID:16199547
- Hhat: ISO from ClinVar PMID:15075292
- Hibch: ISO from ClinVar PMID:17160907
- Hid1 (HID1 domain containing): ISO from ClinVar PMID:28600779
- Hikeshi (heat shock protein nuclear import factor hikeshi): ISO from ClinVar PMID:25760597
- Hint1: ISO from ClinVar PMID:25741868
- Hivep2: ISO from ClinVar PMID:12527760
- Hk1: ISO from ClinVar PMID:25741868
- Hlcs: ISO from ClinVar PMID:24033266
- Hmbs: ISO from ClinVar PMID:26795593
- Hmgcl: ISO from ClinVar PMID:25741868
- Hmgcr: ISO from ClinVar PMID:25741868
- Hmgcs2: ISO from ClinVar PMID:25741868
- Hmx1: ISO from ClinVar PMID:28492532
- Hnrnpa1: ISO from ClinVar PMID:25741868
- Hnrnpk: ISO from ClinVar PMID:28492532
- Hnrnpr: ISO from ClinVar PMID:28492532
- Hnrnpu: ISO from ClinVar PMID:25741868
- Hoga1: ISO from ClinVar PMID:25741868
- Homer2: ISO from ClinVar PMID:25741868
- Hoxa1: ISO from ClinVar PMID:25741868
- Hoxa13: ISO from ClinVar PMID:25741868
- Hoxd13: ISO from ClinVar PMID:12649808
- Hpd: ISO from ClinVar PMID:28492532
- Hpdl: ISO from ClinVar PMID:25741868
- Hpgd: ISO from ClinVar PMID:28492532
- Hps1: ISO from ClinVar PMID:25741868
- Hps3: ISO from ClinVar PMID:25741868
- Hps4: ISO from ClinVar PMID:11836498
- Hps5: ISO from ClinVar PMID:25741868
- Hps6 (HPS6, biogenesis of lysosomal organelles complex 2 subunit 3): ISO from ClinVar PMID:25741868
- Hpse2: ISO from ClinVar PMID:25741868
- Hr: ISO from ClinVar PMID:28492532
- Hsd11b2 (hydroxysteroid 11-beta dehydrogenase 2): ISO from ClinVar PMID:25741868
- Hsd17b4: ISO from ClinVar PMID:11810648
- Hsd3b2: ISO from ClinVar PMID:25741868
- Hsd3b7 (hydroxy-delta-5-steroid dehydrogenase, 3 beta- and steroid delta-isomerase 7): ISO from ClinVar PMID:25741868
- Hsf4: ISO from ClinVar PMID:28492532
- Hspa9: ISO from ClinVar PMID:25741868
- Hspb1: ISO from ClinVar PMID:15122254
- Hspb8 (heat shock protein family B (small) member 8): ISO from ClinVar PMID:17344846
- Hspd1: ISO from ClinVar PMID:25741868
- Hspg2: ISO from ClinVar PMID:25741868
- Htra1: ISO from ClinVar PMID:25741868
- Htra2: ISO from ClinVar PMID:28492532
- Huwe1: ISO from ClinVar PMID:18414213
- Hyal2: ISO from ClinVar PMID:25741868
- Hycc1: ISO from ClinVar PMID:17576681
- Hydin: ISO from ClinVar PMID:25741868
- Iars1: ISO from ClinVar PMID:11584022
- Iars2: ISO from ClinVar PMID:17576681
- Iba57: ISO from ClinVar PMID:25741868
- Idh2: ISO from ClinVar PMID:20171147
- Ids: ISO from ClinVar PMID:10671065
- Idua: ISO from ClinVar PMID:10215409; ISO from ClinVar PMID:10738517; ISO from ClinVar PMID:11735025
- Ier3ip1-ps1: ISO from ClinVar PMID:25741868
- Ifih1: ISO from ClinVar PMID:25620204
- Ifitm5: ISO from ClinVar PMID:28492532
- Ifngr1 (interferon gamma receptor 1): ISO from ClinVar PMID:25741868
- Ifngr2 (interferon gamma receptor 2): ISO from ClinVar PMID:28492532
- Ift122 (intraflagellar transport 122): ISO from ClinVar PMID:25741868
- Ift140: ISO from ClinVar PMID:25741868
- Ift172: ISO from ClinVar PMID:24140113
- Ift54: ISO from ClinVar PMID:28492532
- Ift74: ISO from ClinVar PMID:25741868
- Ift81: ISO from ClinVar PMID:28492532
- Igf1r: ISO from ClinVar PMID:14657428
- Igfals: ISO from ClinVar PMID:25741868
- Ighmbp2: ISO from ClinVar PMID:11528396
- Igsf1: ISO from ClinVar PMID:25741868
- Ihh: ISO from ClinVar PMID:12632327
- Ikbkb: ISO from ClinVar PMID:25741868
- Il10ra: ISO from ClinVar PMID:28492532
- Il12rb1: ISO from ClinVar PMID:25741868
- Il1rapl1 (interleukin 1 receptor accessory protein-like 1): ISO from ClinVar PMID:25741868
- Il21r: ISO from ClinVar PMID:22235133
- Il2rg: ISO from ClinVar PMID:10794431
- Il7r: ISO from ClinVar PMID:25741868
- Ildr1: ISO from ClinVar PMID:24033266
- Impdh1: ISO from ClinVar PMID:28492532
- Impg2: ISO from ClinVar PMID:28492532
- Inf2: ISO from ClinVar PMID:22187985
- Inpp5e: ISO from ClinVar PMID:10577920
- Inpp5k (inositol polyphosphate-5-phosphatase K): ISO from ClinVar PMID:25741868
- Inppl1: ISO from ClinVar PMID:28492532
- Insl3: ISO from ClinVar PMID:11095425
- Insr: ISO from ClinVar PMID:25741868
- Ints1: ISO from ClinVar PMID:25741868
- Intu: ISO from ClinVar PMID:28492532
- Invs: ISO from ClinVar PMID:25741868
- Ipo8: ISO from ClinVar PMID:25741868
- Iqcb1: ISO from ClinVar PMID:25741868
- Iqsec2: ISO from ClinVar PMID:17576681
- Irak4: ISO from ClinVar PMID:28492532
- Ireb2: ISO from ClinVar PMID:28492532
- Irf2bpl: ISO from ClinVar PMID:25741868
- Irf6: ISO from ClinVar PMID:12219090
- Irf8: ISO from ClinVar PMID:28492532
- Irx5: ISO from ClinVar PMID:28492532
- Isca2: ISO from ClinVar PMID:28492532
- Iscu: ISO from ClinVar PMID:28492532
- Itch: ISO from ClinVar PMID:25741868
- Itga2b: ISO from ClinVar PMID:25741868
- Itga3: ISO from ClinVar PMID:25741868
- Itga6: ISO from ClinVar PMID:25741868
- Itga8: ISO from ClinVar PMID:28492532
- Itgb2: ISO from ClinVar PMID:28492532
- Itgb3: ISO from ClinVar PMID:25741868
- Itgb4: ISO from ClinVar PMID:25741868
- Itk: ISO from ClinVar PMID:28492532
- Itm2b (integral membrane protein 2B): ISO from ClinVar PMID:28492532
- Itpa: ISO from ClinVar PMID:26224535
- Itpr1: ISO from ClinVar PMID:10664581; ISO from ClinVar PMID:17576681
- Itsn1: ISO from ClinVar PMID:25741868
- Jak1 (Janus kinase 1): ISO from ClinVar PMID:25741868
- Jak3: ISO from ClinVar PMID:25741868
- Jam3: ISO from ClinVar PMID:28492532
- Jarid2: ISO from ClinVar PMID:28492532
- Kansl1: ISO from ClinVar PMID:24056718
- Kat6a: ISO from ClinVar PMID:17374998; ISO from ClinVar PMID:25728775
- Kat6b: ISO from ClinVar PMID:22265014
- Kat8: ISO from ClinVar PMID:33057194
- Katnb1: ISO from ClinVar PMID:25741868
- Kbtbd13: ISO from ClinVar PMID:25741868
- Kcna1: ISO from ClinVar PMID:23349320
- Kcna2 (potassium voltage-gated channel subfamily A member 2): ISO from ClinVar PMID:15694325
- Kcna5: ISO from ClinVar PMID:25741868
- Kcnb1: ISO from ClinVar PMID:1881453
- Kcnc1: ISO from ClinVar PMID:25401298
- Kcnc3: ISO from ClinVar PMID:28492532
- Kcnd2: ISO from ClinVar PMID:19171772
- Kcnh1: ISO from ClinVar PMID:25741868
- Kcnh5: ISO from ClinVar PMID:28492532
- Kcnj1 (potassium inwardly-rectifying channel, subfamily J, member 1): ISO from ClinVar PMID:25741868
- Kcnj10 (potassium inwardly-rectifying channel, subfamily J, member 10): ISO from ClinVar PMID:19289823
- Kcnj11: ISO from ClinVar PMID:15580558
- Kcnk3: ISO from ClinVar PMID:28492532
- Kcnk9: ISO from ClinVar PMID:10734076
- Kcnma1: ISO from ClinVar PMID:25741868
- Kcnn2: ISO from ClinVar PMID:28917524
- Kcnn4: ISO from ClinVar PMID:25741868
- Kcnq2: ISO from ClinVar PMID:10363917
- Kcnq3: ISO from ClinVar PMID:16235065
- Kcnq4: ISO from ClinVar PMID:24033266
- Kcnq5 (potassium voltage-gated channel subfamily Q member 5): ISO from ClinVar PMID:25741868
- Kcnt1: ISO from ClinVar PMID:17576681
- Kcnt2: ISO from ClinVar PMID:25741868
- Kcnv2: ISO from ClinVar PMID:16909397
- Kctd17: ISO from ClinVar PMID:28492532
- Kctd7: ISO from ClinVar PMID:22748208
- Kdf1: ISO from ClinVar PMID:25741868
- Kdm1a: ISO from ClinVar PMID:25741868
- Kdm2b: ISO from ClinVar PMID:28492532
- Kdm3b: ISO from ClinVar PMID:25741868
- Kdm4b: ISO from ClinVar PMID:25741868
- Kdm5b: ISO from ClinVar PMID:25741868
- Kdm5c: ISO from ClinVar PMID:15586325
- Kdm6a: ISO from ClinVar PMID:23076834
- Kdm6b: ISO from ClinVar PMID:25741868
- Kiaa0586: ISO from ClinVar PMID:17576681
- Kiaa1549: ISO from ClinVar PMID:28492532
- Kidins220: ISO from ClinVar PMID:25741868
- Kif11: ISO from ClinVar PMID:22284827
- Kif12: ISO from ClinVar PMID:28492532
- Kif14: ISO from ClinVar PMID:25741868
- Kif1a: ISO from ClinVar PMID:17576681
- Kif1c: ISO from ClinVar PMID:25741868
- Kif21a: ISO from ClinVar PMID:25741868
- Kif22: ISO from ClinVar PMID:12727876
- Kif2a: ISO from ClinVar PMID:28492532
- Kif5a: ISO from ClinVar PMID:25741868
- Kif7: ISO from ClinVar PMID:16199547
- Kiss1r: ISO from ClinVar PMID:25741868
- Kitlg: ISO from ClinVar PMID:28492532
- Klf1: ISO from ClinVar PMID:28492532
- Klf7: ISO from ClinVar PMID:17434132
- Klhl24 (kelch-like family member 24): ISO from ClinVar PMID:25741868
- Klhl3: ISO from ClinVar PMID:24641320
- Klhl40: ISO from ClinVar PMID:25741868
- Klhl41: ISO from ClinVar PMID:25741868
- Klhl7: ISO from ClinVar PMID:27392078
- Klhl9: ISO from ClinVar PMID:28492532
- Kmt2a: ISO from ClinVar PMID:18414213
- Kmt2b: ISO from ClinVar PMID:25405613
- Kmt2c: ISO from ClinVar PMID:25741868
- Kmt2d: ISO from ClinVar PMID:11526114
- Kmt2e: ISO from ClinVar PMID:17576681
- Kmt5b: ISO from ClinVar PMID:25741868
- Knl1: ISO from ClinVar PMID:18414213
- Kptn: ISO from ClinVar PMID:25741868
- Kras: ISO from ClinVar PMID:17056636; ISO from ClinVar PMID:26854235
- Kremen1: ISO from ClinVar PMID:28492532
- Krit1: ISO from ClinVar PMID:10508515
- Krt1: ISO from ClinVar PMID:25741868
- Krt12: ISO from ClinVar PMID:28492532
- Krt14: ISO from ClinVar PMID:10583131
- Krt16 (keratin 16): ISO from ClinVar PMID:28492532
- Krt17: ISO from ClinVar PMID:11809119
- Krt2 (keratin 2): ISO from ClinVar PMID:28492532
- Krt5: ISO from ClinVar PMID:1049409
- Krt6c: ISO from ClinVar PMID:28492532
- Krt9: ISO from ClinVar PMID:22262370
- L1cam: ISO from ClinVar PMID:10797421
- L2hgdh: ISO from ClinVar PMID:28492532
- Lama1: ISO from ClinVar PMID:25741868
- Lama2: ISO from ClinVar PMID:10611118
- Lama3: ISO from ClinVar PMID:25741868
- Lama5: ISO from ClinVar PMID:24130771
- Lamb1: ISO from ClinVar PMID:25741868
- Lamb2: ISO from ClinVar PMID:25741868
- Lamb3: ISO from ClinVar PMID:25741868
- Lamc2 (laminin subunit gamma 2): ISO from ClinVar PMID:25741868
- Lamc3: ISO from ClinVar PMID:21572413
- Large1: ISO from ClinVar PMID:28492532
- Lars2: ISO from ClinVar PMID:23541342; ISO from ClinVar PMID:24033266
- Lbr: ISO from ClinVar PMID:25741868
- Lca5 (lebercilin LCA5): ISO from ClinVar PMID:17546029
- Lct: ISO from ClinVar PMID:28492532
- Ldha: ISO from ClinVar PMID:25741868
- Lemd3: ISO from ClinVar PMID:25741868
- Letm1 (leucine zipper and EF-hand containing transmembrane protein 1): ISO from ClinVar PMID:28492532
- Lfng: ISO from ClinVar PMID:28492532
- Lgi1: ISO from ClinVar PMID:15079011
- Lgi4: ISO from ClinVar PMID:25741868
- Lhfpl5: ISO from ClinVar PMID:24033266
- Lhx3: ISO from ClinVar PMID:25741868
- Lhx4: ISO from ClinVar PMID:28492532
- Lias: ISO from ClinVar PMID:17576681
- Lifr: ISO from ClinVar PMID:25741868
- Lig4: ISO from ClinVar PMID:11779494
- Lim2: ISO from ClinVar PMID:28492532
- Lins1: ISO from ClinVar PMID:25741868
- Liph: ISO from ClinVar PMID:28492532
- Litaf: ISO from ClinVar PMID:15776429
- Lman1: ISO from ClinVar PMID:25741868
- Lmbr1: ISO from ClinVar PMID:25741868
- Lmbrd1: ISO from ClinVar PMID:19136951; ISO from ClinVar PMID:28492532
- Lmbrd2: ISO from ClinVar PMID:25741868
- Lmna: ISO from ClinVar PMID:10908904
- Lmnb1: ISO from ClinVar PMID:25741868
- Lmod3: ISO from ClinVar PMID:25741868
- Lmx1b (LIM homeobox transcription factor 1 beta): ISO from ClinVar PMID:19194568
- Lonp1: ISO from ClinVar PMID:25741868
- Loxhd1: ISO from ClinVar PMID:24033266
- Lpin1: ISO from ClinVar PMID:25741868
- Lpin2: ISO from ClinVar PMID:25741868
- Lrba (LPS responsive beige-like anchor protein): ISO from ClinVar PMID:25741868
- Lrit3: ISO from ClinVar PMID:28492532
- Lrp2 (LDL receptor related protein 2): ISO from ClinVar PMID:17632512
- Lrp4: ISO from ClinVar PMID:25741868
- Lrp5: ISO from ClinVar PMID:11719191
- Lrp6: ISO from ClinVar PMID:25741868
- Lrpprc (leucine-rich pentatricopeptide repeat containing): ISO from ClinVar PMID:17576681
- Lrrk1: ISO from ClinVar PMID:28492532
- Lrrk2 (leucine-rich repeat kinase 2): ISO from ClinVar PMID:15541309; ISO from ClinVar PMID:16172858
- Lrsam1: ISO from ClinVar PMID:17576681
- Lss: ISO from ClinVar PMID:28492532
- Ltbp2: ISO from ClinVar PMID:25741868
- Ltbp3: ISO from ClinVar PMID:25741868
- Ltbp4: ISO from ClinVar PMID:25741868
- Lyn: ISO from ClinVar PMID:28492532
- Lyrm7: ISO from ClinVar PMID:28492532
- Lyst: ISO from ClinVar PMID:11857544
- Lyz2: ISO from ClinVar PMID:25741868
- Macf1: ISO from ClinVar PMID:25741868
- Madd: ISO from ClinVar PMID:25741868
- Maf: ISO from ClinVar PMID:25741868
- Mafb: ISO from ClinVar PMID:25741868
- Mag (myelin-associated glycoprotein): ISO from ClinVar PMID:28492532
- Maged2: ISO from ClinVar PMID:28492532
- Magel2: ISO from ClinVar PMID:25473036; ISO from ClinVar PMID:25741868
- Magt1: ISO from ClinVar PMID:28492532
- Mak: ISO from ClinVar PMID:25741868
- Malt1 (MALT1 paracaspase): ISO from ClinVar PMID:25741868
- Man1b1: ISO from ClinVar PMID:21763484
- Man2b1 (mannosidase, alpha, class 2B, member 1): ISO from ClinVar PMID:15035660
- Manba: ISO from ClinVar PMID:2079835
- Maoa: ISO from ClinVar PMID:25741868
- Map1b: ISO from ClinVar PMID:25741868
- Map2k1: ISO from ClinVar PMID:18456719
- Map3k1: ISO from ClinVar PMID:25741868
- Map3k20 (mitogen-activated protein kinase kinase kinase 20): ISO from ClinVar PMID:28492532
- Map3k7: ISO from ClinVar PMID:28492532
- Map4k4: ISO from ClinVar PMID:25741868
- Mapk8ip3: ISO from ClinVar PMID:25741868
- Mapkbp1: ISO from ClinVar PMID:25741868
- Mapre2: ISO from ClinVar PMID:25741868
- Mapt: ISO from ClinVar PMID:28492532
- Marveld2: ISO from ClinVar PMID:24033266
- Masp1 (MBL associated serine protease 1): ISO from ClinVar PMID:25741868
- Mast1: ISO from ClinVar PMID:12614677
- Mast3: ISO from ClinVar PMID:25741868
- Mat1a: ISO from ClinVar PMID:25741868
- Matn3: ISO from ClinVar PMID:11479597
- Matr3: ISO from ClinVar PMID:25741868
- Mbd4: ISO from ClinVar PMID:25741868

Disease: genetic disease
A disease that has material basis in genetic variations in the human genome.
Identifier: DOID:630
Synonyms: genetic diseases; Genetic Disorder; genetic disorders; Hereditary Disease; Hereditary Diseases; HEREDITARY DISORDER
Parent terms: is a Congenital, Hereditary, and Neonatal Diseases and Abnormalities
Child terms with annotated genes: desquamative interstitial pneumonia (1); monogenic disease (4763); hereditary lymphedema (20); telomere biology disorder (1); progressive familial intrahepatic cholestasis (14); chromosomal disease (381); adrenocorticotropic hormone deficiency (2); familial hypertrophic cardiomyopathy (83); polygenic disease (141); Cenani-Lenz syndactyly syndrome (1); advanced sleep phase syndrome 3 (1); frontotemporal dementia and/or amyotrophic lateral sclerosis 3 (1); frontotemporal dementia and/or amyotrophic lateral sclerosis 4 (2); atrial heart septal defect 3 (1); atrial heart septal defect 4 (1); cataract 27 (2); brachydactyly type B1 (1); brachydactyly type E1 (2); brachydactyly type B2 (1); brachydactyly type E2 (1); brachydactyly type A1C (1); brachydactyly type A1D (1); thalassemia (120); primary hypertrophic osteoarthropathy (2); Marfan syndrome (98); Kallmann syndrome (12); inherited metabolic disorder (3038); BOCKENHEIMER SYNDROME (1); Nervous System Heredodegenerative Disorders (1218); Familial Dysalbuminemic Hyperthyroxinemia (1); Hereditary Eye Diseases (617); Aquaporin 1 Deficiency (1); Familial Hemophagocytic Lymphohistiocytoses (9); Familial Mixed Cryoglobulinemia (1); Sacral Agenesis with Vertebral Anomalies (1); Laminopathies (47); Congenital Hepatic Fibrosis (5); Nonimmune Chronic Idiopathic Neutropenia, Adult (2); Hereditary Neoplastic Syndromes (615); Genetic Skin Diseases (730); Familial Cirrhosis (1); Dwarfism (845); Congenital Pain Insensitivity (21)
